# cytochrome-b5 reductase activity, acting on NADH

Organism: Caenorhabditis elegans
Source: Gene Ontology annotations
Aspect: molecular function
Evidence codes: IEA electronic annotation

Catalysis of the reaction: 2 Fe(III)-[cytochrome b5] + NADH = 2 Fe(II)-[cytochrome b5] + NAD+ + H+.

Genes annotated directly (2):
- hpo-19 (NADH-cytochrome b5 reductase): enables, IEA
- T05H4.4 (NADH-cytochrome b5 reductase): enables, IEA

Identifier: GO:0090524
Parent terms: is a cytochrome-b5 reductase activity, acting on NAD(P)H
